normal H2A.Z level at centromere
Schizosaccharomyces pombe, PomBase single-locus phenotype annotations

A cell phenotype in which the amount of the histone variant H2A.Z found associated with chromatin in centromeric regions is normal (i.e. indistinguishable from wild type) when the cell is in the vegetative growth phase of the life cycle.

Identifier: FYPO:0006844
Synonyms: normal H2A.Z level at centromere during vegetative growth; normal H2A.Z level in chromatin at centromere
Parent terms: is a normal protein level during vegetative growth

Genes whose perturbation gives this phenotype (1):
- ies6 (Ino80 complex subunit Les6): ies6delta (deletion, Chromatin immunoprecipitation experiment) PMID:28904333
